GO term: dolichyl monophosphate biosynthetic process
Species: Arabidopsis thaliana
Database: Gene Ontology annotations
Description: The chemical reactions and pathways resulting in the formation of dolichyl monophosphate, a phosphorylated dolichol derivative.
Identifier: GO:0043048
Synonyms: dolichyl monophosphate anabolism; dolichyl monophosphate biosynthesis; dolichyl monophosphate formation; dolichyl monophosphate synthesis
Parent terms: is a phospholipid biosynthetic process
Aspect: biological process
Evidence codes: IBA biological aspect of ancestor; IEA electronic annotation; IGI genetic interaction; IMP mutant phenotype

Genes annotated directly (6):
- AT3G43840 (3-oxo-5-alpha-steroid 4-dehydrogenase family protein): involved in, IEA
- AT1G72590 (3-oxo-5-alpha-steroid 4-dehydrogenase family protein): involved in, IEA; IBA
- AT3G45040 (phosphatidate cytidylyltransferase family protein): involved in, IBA
- CPT (cis-prenyltransferase): acts upstream of or within, IGI with CPT, SGD:S000000206 PMID:10908715; IMP PMID:31370240
- LEW1 (Undecaprenyl pyrophosphate synthetase family protein): acts upstream of or within, IMP PMID:18612099 | involved in, IEA
- AT2G16530 (3-oxo-5-alpha-steroid 4-dehydrogenase family protein): involved in, IEA; IBA
